# positive regulation of protein autoubiquitination (GO:1902499)

Organism: Homo sapiens
Source: miEAA, GO Annotations indirect mature

microRNAs (58):
- hsa-miR-5194
- hsa-miR-194-5p
- hsa-miR-2276-5p
- hsa-miR-6875-3p
- hsa-miR-1323
- hsa-miR-1226-5p
- hsa-miR-22-3p
- hsa-miR-423-5p
- hsa-miR-6816-5p
- hsa-miR-1184
- hsa-miR-3136-5p
- hsa-miR-3158-5p
- hsa-miR-4439
- hsa-miR-642a-5p
- hsa-miR-6851-5p
- hsa-miR-17-3p
- hsa-miR-4721
- hsa-miR-5187-3p
- hsa-miR-1205
- hsa-miR-3180
- hsa-miR-188-3p
- hsa-miR-661
- hsa-miR-6738-5p
- hsa-miR-4999-3p
- hsa-miR-3665
- hsa-miR-3141
- hsa-miR-4513
- hsa-miR-657
- hsa-miR-125a-3p
- hsa-miR-6833-3p
- hsa-miR-30c-5p
- hsa-miR-205-5p
- hsa-miR-486-3p
- hsa-miR-1914-3p
- hsa-miR-335-5p
- hsa-miR-6734-5p
- hsa-miR-6728-3p
- hsa-miR-559
- hsa-miR-582-3p
- hsa-miR-3180-3p
- hsa-miR-3184-5p
- hsa-miR-92a-2-5p
- hsa-miR-3689d
- hsa-miR-92a-3p
- hsa-miR-543
- hsa-miR-582-5p
- hsa-miR-4768-5p
- hsa-miR-6857-3p
- hsa-miR-3196
- hsa-miR-6799-5p
- hsa-miR-3616-3p
- hsa-miR-6892-3p
- hsa-miR-3191-5p
- hsa-miR-6809-3p
- hsa-miR-3151-5p
- hsa-miR-6134
- hsa-miR-4710
- hsa-miR-6855-3p
